Disease: Myokymia
Species: Rattus norvegicus
Database: Rat Genome Database disease ontology annotations
Description: Successive and rapid contractions of motor units associated with chronic nerve injury. The discharges arise from the peripheral aspects of regenerating nerves, and clinically impart a nearly continuous undulation of the body surface overlying the muscle. (Adams et al., Principles of Neurology, 6th ed, p1491)
Identifier: DOID:9003935
Synonyms: Fibrillary Chorea; Fibrillary Choreas; Generalized Myokymia; Generalized Myokymias; Kymatism; Kymatisms
Parent terms: is a Neuromuscular Manifestations
Child terms with annotated genes: episodic ataxia type 1 (2); Benign Familial Neonatal Seizures, 1 (4); Dyskinesia with Orofacial Involvement (1)
Evidence codes: IAGP association of genotype and phenotype; ISO sequence orthology

Genes annotated directly (4):
- Gch1 (GTP cyclohydrolase 1): ISO from ClinVar PMID:12391354
- Itpr1 (inositol 1,4,5-trisphosphate receptor, type 1): ISO from ClinVar PMID:12824425
- Kcna1 (potassium voltage-gated channel subfamily A member 1): IAGP PMID:22206926
- Kcna1<Adms>: IAGP PMID:22206926

Further genes annotated to more specific terms (5):
- Nexmif (neurite extension and migration factor)
- Kcnq2 (potassium voltage-gated channel subfamily Q member 2)
- Atp1a3 (ATPase Na+/K+ transporting subunit alpha 3)
- Scn2a (sodium voltage-gated channel alpha subunit 2)
- Adcy5 (adenylate cyclase 5)
